Organism: Rattus norvegicus
Source: Reactome, Enrichment Map gene sets
Note: members projected from human orthologs

Genes (30):
Ostc, Ganab, Spcs2, Stt3a, Prkcsh, Spcs1, Dad1, Rpn2, Pcsk6, Csnk2a2, Sec11a, Pomt1, Pip5k1c, Ost4, Rpn1, Csnk2b, Pcsk7, Mogs, Arhgap32, Canx, Csnk2a1, Ctnnb1, Tmem258b, Ddost, Furin,
Sec11c, Jup, Spcs3, Cdh1, Pomt2

Pathway: Regulation of CDH1 posttranslational processing and trafficking to plasma membrane
Identifier: 10187147
